Organism: Homo sapiens
Source: miEAA, NPInter precursor

microRNAs (2):
hsa-mir-24-1, hsa-mir-6838

microRNA set: NONHSAG045393
